# CDK13 (cyclin dependent kinase 13)

Organism: Homo sapiens
Source: KEA3, BioGRID 2021 library
Content: binding partners from BioGRID

Interacting proteins (78):
- ACTC1 (actin alpha cardiac muscle 1)
- ALK (ALK receptor tyrosine kinase)
- APEX1 (apurinic/apyrimidinic endodeoxyribonuclease 1)
- ARRB2 (arrestin beta 2)
- BARD1 (BRCA1 associated RING domain 1)
- BRD4 (bromodomain containing 4)
- C1QBP (complement C1q binding protein)
- CCNK (cyclin K)
- CCT3 (chaperonin containing TCP1 subunit 3)
- CDC37 (cell division cycle 37, HSP90 cochaperone)
- CDK1 (cyclin dependent kinase 1)
- CDK12 (cyclin dependent kinase 12)
- CDK2 (cyclin dependent kinase 2)
- CDK4 (cyclin dependent kinase 4)
- CHMP4A (charged multivesicular body protein 4A)
- DSTYK (dual serine/threonine and tyrosine protein kinase)
- DYNC2I2 (dynein 2 intermediate chain 2)
- EDRF1 (erythroid differentiation regulatory factor 1)
- EEF2 (eukaryotic translation elongation factor 2)
- EFTUD2 (elongation factor Tu GTP binding domain containing 2)
- EGFR (epidermal growth factor receptor)
- ESR1 (estrogen receptor 1)
- ESR2 (estrogen receptor 2)
- EZH2 (enhancer of zeste 2 polycomb repressive complex 2 subunit)
- FASN (fatty acid synthase)
- FBXO11 (F-box protein 11)
- FBXO44 (F-box protein 44)
- FKBP5 (FKBP prolyl isomerase 5)
- GNB2 (G protein subunit beta 2)
- H3-4 (H3.4 histone, cluster member)
- H4C1 (H4 clustered histone 1)
- HEXIM1 (HEXIM P-TEFb complex subunit 1)
- HNRNPL (heterogeneous nuclear ribonucleoprotein L)
- HSP90AA1 (heat shock protein 90 alpha family class A member 1)
- HSP90AA4P (heat shock protein 90 alpha family class A member 4, pseudogene)
- HSP90AA5P (heat shock protein 90 alpha family class A member 5, pseudogene)
- HSP90AB1 (heat shock protein 90 alpha family class B member 1)
- HSP90AB3P (heat shock protein 90 alpha family class B member 3, pseudogene)
- HSP90AB4P (heat shock protein 90 alpha family class B member 4, pseudogene)
- IKBKG (inhibitor of nuclear factor kappa B kinase regulatory subunit gamma)
- JPH4 (junctophilin 4)
- KEAP1 (kelch like ECH associated protein 1)
- LARP7 (La ribonucleoprotein 7, transcriptional regulator)
- LNX1 (ligand of numb-protein X 1)
- MAPK14 (mitogen-activated protein kinase 14)
- MKI67 (marker of proliferation Ki-67)
- MTA3 (metastasis associated 1 family member 3)
- NEK3 (NIMA related kinase 3)
- NSUN5 (NOP2/Sun RNA methyltransferase 5)
- NTRK1 (neurotrophic receptor tyrosine kinase 1)
- PALD1 (phosphatase domain containing paladin 1)
- PLS1 (plastin 1)
- PPM1B (protein phosphatase, Mg2+/Mn2+ dependent 1B)
- PRPF3 (pre-mRNA processing factor 3)
- PRPF40A (pre-mRNA processing factor 40A)
- RB1 (RB transcriptional corepressor 1)
- RBM14-RBM4 (RBM14-RBM4 readthrough)
- RC3H2 (ring finger and CCCH-type domains 2)
- RNF2 (ring finger protein 2)
- SNIP1 (Smad nuclear interacting protein 1)
- SPSB3 (splA/ryanodine receptor domain and SOCS box containing 3)
- SRPK2 (SRSF protein kinase 2)
- TERF1 (telomeric repeat binding factor 1)
- TERF2 (telomeric repeat binding factor 2)
- TRIM25 (tripartite motif containing 25)
- TRIM7 (tripartite motif containing 7)
- TTC9C (tetratricopeptide repeat domain 9C)
- TUBA1A (tubulin alpha 1a)
- TUBA1C (tubulin alpha 1c)
- TUBA4A (tubulin alpha 4a)
- TUBB (tubulin beta class I)
- TUBB3 (tubulin beta 3 class III)
- TUBB4A (tubulin beta 4A class IVa)
- TUBB4B (tubulin beta 4B class IVb)
- TUBB8 (tubulin beta 8 class VIII)
- VIRMA (vir like m6A methyltransferase associated)
- WDR46 (WD repeat domain 46)
- ZNF2 (zinc finger protein 2)
